Organism: Mus musculus
Source: SMPDB, Enrichment Map gene sets
Note: members projected from human orthologs

Genes (7):
Gpam, Ptpmt1, Agpat5, Crls1, Pgs1, Gpd1, Cds2

Pathway: Cardiolipin Biosynthesis
Identifier: SMP0020986
